# regulation of dense core granule exocytosis (GO:1905413)

Organism: Homo sapiens
Source: miEAA, GO Annotations indirect mature

microRNAs (4):
hsa-miR-3141, hsa-miR-4462, hsa-miR-4685-5p, hsa-miR-6837-5p
